microRNA set: Peg3
Species: Mus musculus
Database: miEAA, NPInter mature

microRNAs (10):
mmu-miR-136-3p mmu-miR-188-3p mmu-miR-1961 mmu-miR-214-3p mmu-miR-330-3p mmu-miR-743a-3p mmu-miR-743b-3p mmu-miR-761 mmu-miR-880-3p mmu-miR-98-5p
